Organism: Homo sapiens
Source: miEAA, NPInter mature

microRNAs (10):
hsa-miR-141-3p, hsa-miR-200a-3p, hsa-miR-3130-3p, hsa-miR-3180-3p, hsa-miR-328-3p, hsa-miR-423-5p, hsa-miR-551a, hsa-miR-551b-5p, hsa-miR-767-3p, hsa-miR-874-3p

microRNA set: FBRSL1
